Set: HP_ABNORMAL_CLASS_SWITCHED_MEMORY_B_CELL_PROPORTION
Species: Homo sapiens
Database: MSigDB 2026.2.Hs, Human Phenotype Ontology
Description: Abnormal class-switched memory B cell proportion. A deviation of the normal proportion of class-switched memory B cells (CD19+/CD27+/IgM-/IgD-) in circulation relative to the total number of B cells. Marginal zone B cells undergo limited somatic hypermutation and produce high-affinity IgM and some IgG, whereas class-switched memory B cells synthetize IgG, IgM, and IgA. [https://orcid.org/0000-0002-0736-9199, PMID:19342988]
Exact source: HP:0030386

Members (24):
CD19, CD40LG, CTNNBL1, FNIP1, HYOU1, ICOS, ICOSLG, IKZF2, IL21, IL6R, IRF2BP2, IRF4, ITPR3, LCP2, LRBA, MAN2B2, MAP3K14, PIK3CD, PLCG2, PRKCD, PTCRA, REL, SOCS1, TET2
